Organism: Xenopus laevis
Source: Gene Ontology annotations
Aspect: biological process
Evidence codes: IEA electronic annotation

Genes annotated directly: acts upstream of or within, IEA (22):
- aasdhppt.S (aminoadipate-semialdehyde dehydrogenase-phosphopantetheinyl transferase S homeolog)
- acaca.S (acetyl-CoA carboxylase alpha S homeolog)
- acsf3.S (acyl-CoA synthetase family member 3 S homeolog)
- elovl1.L
- elovl1.S
- elovl4.S
- elovl7.L
- elovl7.S
- fasn.L
- hacd1.L (3-hydroxyacyl-CoA dehydratase 1 L homeolog)
- hacd1.S (3-hydroxyacyl-CoA dehydratase 1 S homeolog)
- hacd2.S (3-hydroxyacyl-CoA dehydratase 2 S homeolog)
- hacd3.L (3-hydroxyacyl-CoA dehydratase 3 L homeolog)
- hacd3.S (3-hydroxyacyl-CoA dehydratase 3 S homeolog)
- hacd4.L (3-hydroxyacyl-CoA dehydratase 4 L homeolog)
- hsd17b12.L (hydroxysteroid (17-beta) dehydrogenase 12 L homeolog)
- hsd17b12.S (hydroxysteroid (17-beta) dehydrogenase 12 S homeolog)
- mcat.L (malonyl-CoA-acyl carrier protein transacylase L homeolog)
- mcat.S (malonyl-CoA-acyl carrier protein transacylase S homeolog)
- mlycd.S (malonyl-CoA decarboxylase S homeolog)
- ndufab1.S (NADH:ubiquinone oxidoreductase subunit AB1 S homeolog)
- oxsm.S (3-oxoacyl-ACP synthase, mitochondrial S homeolog)

Further genes annotated to more specific terms (15):
- lias.S (lipoic acid synthetase S homeolog)
- prxl2b.L (peroxiredoxin like 2B L homeolog)
- elovl2.L
- fads1.L
- ptges2.L (prostaglandin E synthase 2 L homeolog)
- olah.L (oleoyl-ACP hydrolase L homeolog)
- fads2.L
- ptgs1.S (prostaglandin-endoperoxide synthase 1 S homeolog)
- ptgs2.L (prostaglandin-endoperoxide synthase 2 L homeolog)
- elovl2.S
- ptgs2.S (prostaglandin-endoperoxide synthase 2S homeolog)
- elovl5.S
- fads2.S
- fads1.S
- elovl5.L

GO term: fatty acid biosynthetic process
The chemical reactions and pathways resulting in the formation of a fatty acid, any of the aliphatic monocarboxylic acids that can be liberated by hydrolysis from naturally occurring fats and oils. Fatty acids are predominantly straight-chain acids of 4 to 24 carbon atoms, which may be saturated or unsaturated; branched fatty acids and hydroxy fatty acids also occur, and very long chain acids of over 30 carbons are found in waxes.
Identifier: GO:0006633
Synonyms: fatty acid anabolism; fatty acid biosynthesis; fatty acid formation; fatty acid synthesis
Parent terms: is a fatty acid metabolic process; is a lipid biosynthetic process; is a monocarboxylic acid biosynthetic process
Child terms with annotated genes: unsaturated fatty acid biosynthetic process (18); lipoate biosynthetic process (1); fatty acid elongation (9); very long-chain fatty acid biosynthetic process (9); medium-chain fatty acid biosynthetic process (1)
